cellular response to high light intensity
Arabidopsis thaliana, Gene Ontology annotations

Any process that results in a change in state or activity of a cell (in terms of movement, secretion, enzyme production, gene expression, etc.) as a result of a high light intensity stimulus.

Identifier: GO:0071486
Parent terms: is a response to high light intensity; is a cellular response to light intensity
Aspect: biological process
Evidence codes: IBA biological aspect of ancestor; IEA electronic annotation; IEP expression pattern; IMP mutant phenotype

Genes annotated directly (6):
- CSD3 (copper/zinc superoxide dismutase 3): involved in, IEP PMID:9765550
- ELIP1 (Chlorophyll A-B binding family protein): involved in, IEP PMID:10725357; IEP PMID:12676998
- ELIP2 (Chlorophyll A-B binding family protein): involved in, IEP PMID:10725357; IEP PMID:12676998
- PHR1: acts upstream of or within, IMP PMID:21910737
- SEP1: involved in, IEP PMID:10725357
- SEP2: involved in, IEP PMID:10725357; IEA; IBA
